Organism: Homo sapiens
Source: miEAA, NPInter precursor

microRNAs (6):
hsa-mir-30c-1 hsa-mir-181d hsa-mir-411 hsa-mir-181c hsa-mir-206 hsa-mir-137

microRNA set: CCNK
